MECOM (MDS1 and EVI1 complex locus)
Homo sapiens, ChEA3 tissue library, cervix

Content: genes co-expressed with the factor in samples of this tissue

Co-expressed genes (300):
GNG7, TMEM190, RPL3L, MLLT11, SH2D2A, PRKCE, CABLES2, AC019206.1, ABLIM2, GSTO2, FOXC2, AC083855.5, ARC, C12orf57, NUAK2, FOXL1, KLK4, SBK1, ISG20L2, DUSP4, ARTN, TRPS1, CTC-571O20.1, PATL2, LEKR1,
RP11-408I18.9, NTRK1, OR7E18P, SPATA32, EIF1AD, TP53TG5, CAND2, SENP3-EIF4A1, CLDN19, AC073072.1, TTC21A, ZNF80, RPL7P30, CMIP, KRABD2, WSCD1, MCCD1, MAP2K3, COX4I1P1, HIGD1AP5, H2AC1, RP11-1149M3.2, MTRNR2L11, RPL29P14, RP11-60C6.8,
RPS2P6, AC092066.6, RP11-744K17.8, PCID2, AC107081.1, RP11-760D2.12, BNIPL, AKR1B1P6, SYS1, OLFM1, MCF2L, DNM1P38, RP11-179H18.8, NAA11, CFAP74, MOCS3, TTLL13, KCNN2, RBBP8NL, METTL25B, TBXT, TPRKBP1, RP11-666A8.11, ITIH1, INPP5D,
DIPK1A, RP11-184C23.4, RP11-779O18.4, RP11-849F2.7, TTLL9, H2BC14, COLEC11, B3GAT3P1, GNAT1, AC005786.3, NUP210L, HIGD1AP13, BICD1P1, BTBD18, ST6GALNAC2, PRR13P4, OR8B9P, PHF19, WDR38, PHOX2B, NDUFB10P1, RP11-534P19.1, CTC-308K20.3, ADAMTSL4, H2BC1,
KRT8P29, SLA2, RP11-59H1.1, PROZ, SSR4P1, TMPOP2, ZFAND2B, RP11-512N21.1, ESRRG, CELA2A, AC073072.6, RP11-294L11.1, TREHP1, STK16, RP13-672B3.5, RP11-314N13.10, RP11-299J3.6, OR7E23P, GDF9, AK3P5, RP11-546B8.1, SMARCE1P3, TMOD4, C10orf55, MATN4,
SNAPC5, AC010970.2, RP11-745A24.1, KLF10, GNB3, H4C10P, TEX101, RP11-864G5.7, METRNL, CPN2, RP11-639E23.1, PPP1R1C, AC078974.2, GHSR, RP5-930J4.5, ANKLE1, DENND2B, COX6B2, RP11-75N20.2, MARCHF10, RP11-1084J3.1, AC090958.1, TPH2, FAM86B3P, BIRC7,
KRT19P4, BEST4, SLC25A39P2, RP11-492I2.1, ELOCP28, CRIPTOP2, LNP1, CMKLR2, TPRXL, GARIN5B, PRKCZ, CAPN12, RP11-618M23.1, PI4K2A, RP11-697E2.6, RPSAP71, RBM4, CYFIP2, RPL7P35, COL23A1, COX6CP11, CTB-10G5.1, SLC25A2, RP11-69H7.4, HIF1AP1,
FHL2, CA14, CSTF2T, TUBD1, LINC03040, CELA2B, CES1P2, CTD-2267D19.7, OR11M1P, RP11-313H3.1, AQP2, TRIM58, ZNF530, AC079305.5, PGBD5, RP11-553L6.3, LL0XNC01-39B3.1, FCF1P6, AC064836.3, FAM181B, RP11-6F2.3, TMBIM7P, NENFP1, CFAP141, CACNG5,
LL0XNC01-138C3.2, RPS20P21, RP11-391L3.5, PARP8, AC093826.1, CH17-53B9.4, RP11-486O13.3, RCC2P8, RBPJL, GPX3, COL25A1, SCN3B, SLC23A1, RP4-597N16.1, CTB-96E2.2, CHRNG, H1-12P, IFNA14, KRT18P35, TPI1P2, MGAT4C, SLC8A3, RP11-305E17.4, RP11-407N17.2, SPDYE2B,
RP11-478H13.4, H2BC20P, CEP44, TOB2P1, IL32, ALPL, DLEC1P1, ZNF408, DRC9, SEBOX, TMT1AP1, WDR95P, KIF17, AC073657.1, RP11-713C19.1, RPL7AP65, SCARA5, HSPE1P12, RP11-434I12.5, SOWAHD, CDC42EP2, ODF4, RP11-361M10.4, RP11-85D18.1, NATP,
AC064853.3, OR2AE1, HIGD2B, KLB, F9, RP11-505K9.3, KANK4, RP11-255B23.1, ITPRIP, SFTPA1, TSSK6, CRB2, ALG1L13P, CTC-308K20.4, IFITM9P, IFNA7, LUZP2, RP11-294J22.5, CYP2C58P, PLCB4, PLEKHA2, RP11-201O14.2, RP11-745A24.3, RP11-739N20.3, KCNJ18,
DUXAP6, PRR13P2, MROH2A, INF2, RP11-215G15.4, RP11-59D5__B.3, RP11-472E5.3, TREML1, MRPL32P1, RPL7P42, DIS3L2P1, H2BC21, FABP2, OR5M14P, CSNK1E, RP5-1099C19.2, OR5AU1, THEMIS3P, TUBB1, MED28P1, COP1P1, OPALIN, MKI67P1, IFNWP18, MINDY1
